Phenotype: leukostasis
Species: Mus musculus
Database: Mouse Genome Informatics, Mammalian Phenotype annotations of single-gene genotypes
Description: abnormal intravascular leukocyte aggregation and clumping most commonly seen in the brain and lungs of organisms with leukemia, often with an excess of leukocytes in the blood
Identifier: MP:0008541
Synonyms: leucostasis
Parent terms: is a abnormal leukocyte physiology

Genes whose perturbation gives this phenotype (1):
- Pparg (peroxisome proliferator activated receptor gamma): Pparg<tm1Tka>/Pparg<+> PMID:17003451
